BMP signaling pathway
Drosophila melanogaster, Gene Ontology annotations

The series of molecular signals initiated by the binding of a member of the BMP (bone morphogenetic protein) family to a receptor on the surface of a target cell, and ending with the regulation of a downstream cellular process, e.g. transcription.

Identifier: GO:0030509
Synonyms: BMP signalling pathway; bone morphogenetic protein signaling pathway; bone morphogenetic protein signalling pathway
Parent terms: is a transforming growth factor beta receptor superfamily signaling pathway; part of cellular response to BMP stimulus
Aspect: biological process
Evidence codes: IBA biological aspect of ancestor; IDA direct assay; IGI genetic interaction; IMP mutant phenotype

Genes annotated directly (11):
- sax (saxophone): involved in, IMP (causally upstream of positive regulation of synaptic assembly at neuromuscular junction) PMID:15046722; IMP PMID:15797386; IMP PMID:15936330; IDA PMID:18588885; 13 more
- wit (wishful thinking): involved in, IGI with sax, tkv (causally upstream of positive regulation of synaptic assembly at neuromuscular junction) PMID:15046722; IDA PMID:16098524; IDA PMID:19766717; IDA PMID:28924042; 2 more
- mav (maverick): involved in, IMP PMID:22959350; IBA
- put (punt): involved in, IMP PMID:12925593; IMP PMID:15797386; IMP PMID:15936330; IMP PMID:18820452; 12 more
- Med (Medea): involved in, IDA PMID:11071761; IDA PMID:12705870; IMP (causally upstream of positive regulation of synaptic assembly at neuromuscular junction) PMID:15046722; IDA PMID:17008448; 16 more
- Mad (Mothers against dpp): involved in, IMP PMID:10094047; IDA PMID:11071761; IDA PMID:12705870; IMP (causally upstream of positive regulation of synaptic assembly at neuromuscular junction) PMID:15046722; 24 more
- dpp (decapentaplegic): involved in, IMP PMID:10094047; IMP PMID:12620978; IDA PMID:12925593; IMP PMID:1363088; 22 more
- shn (schnurri): involved in, IDA PMID:11071761; IMP PMID:11071761; IMP PMID:11290303; IDA PMID:12705870; 4 more
- tkv (thickveins): involved in, IDA PMID:11071761; IMP PMID:11080162; IDA PMID:12705870; IMP PMID:12925593; 22 more
- gbb (glass bottom boat): involved in, IDA PMID:15936330; IMP PMID:18820452; IDA PMID:19766717; IGI with tkv PMID:28853393; 9 more
- scw (screw): involved in, IDA PMID:15797386; IDA PMID:24560644; IGI with dpp PMID:7705627; IGI with dpp PMID:7958918; 2 more
